GO0005509 calcium ion binding
Mus musculus, miEAA, miRWalk GO mature

microRNAs (52):
mmu-let-7b-5p, mmu-miR-106a-5p, mmu-miR-106b-5p, mmu-miR-124-3p, mmu-miR-126a-3p, mmu-miR-126a-5p, mmu-miR-136-5p, mmu-miR-140-5p, mmu-miR-141-3p, mmu-miR-146a-5p, mmu-miR-146b-5p, mmu-miR-149-5p, mmu-miR-150-5p, mmu-miR-15a-5p, mmu-miR-16-5p, mmu-miR-17-5p, mmu-miR-181a-5p, mmu-miR-181b-5p, mmu-miR-18a-5p, mmu-miR-190a-5p, mmu-miR-199a-3p, mmu-miR-19b-3p, mmu-miR-1a-3p, mmu-miR-206-3p, mmu-miR-20a-5p,
mmu-miR-223-3p, mmu-miR-24-3p, mmu-miR-26a-5p, mmu-miR-27a-3p, mmu-miR-27b-3p, mmu-miR-297a-5p, mmu-miR-29a-3p, mmu-miR-29b-3p, mmu-miR-29c-3p, mmu-miR-301b-3p, mmu-miR-30c-5p, mmu-miR-30e-5p, mmu-miR-324-3p, mmu-miR-340-5p, mmu-miR-34a-5p, mmu-miR-34b-5p, mmu-miR-362-5p, mmu-miR-425-5p, mmu-miR-451a, mmu-miR-466h-5p, mmu-miR-471-5p, mmu-miR-501-3p, mmu-miR-541-5p, mmu-miR-758-3p, mmu-miR-7b-5p,
mmu-miR-9-5p, mmu-miR-93-5p
